positive regulation of protein localization to plasma membrane
Gallus gallus, Gene Ontology annotations

Any process that activates or increases the frequency, rate or extent of protein localization to plasma membrane.

Identifier: GO:1903078
Synonyms: positive regulation of protein localisation in plasma membrane; positive regulation of protein localization in plasma membrane; up regulation of protein localisation in plasma membrane; up regulation of protein localization in plasma membrane; up regulation of protein localization to plasma membrane; up-regulation of protein localisation in plasma membrane
Parent terms: is a regulation of protein localization to plasma membrane; is a positive regulation of protein localization to cell periphery; is a positive regulation of protein localization to membrane
Regulates: positively regulates protein localization to plasma membrane
Child terms with annotated genes: positive regulation of Golgi to plasma membrane protein transport (4)
Aspect: biological process
Evidence codes: IBA biological aspect of ancestor; IEA electronic annotation; ISS sequence or structural similarity

Genes annotated directly (2):
- SDC4 (syndecan 4): involved in, ISS
- STAC (SH3 and cysteine rich domain): involved in, IBA; IEA

Genes annotated directly: involved in, IEA (25):
ATP2B4 PKP1 EPHA3 DLG1 SQSTM1 ZDHHC5 EPHA2 GPER1 ARF6 LOC107050760 CIB1 DPP10 LGALS3 VIL1 ARHGEF16 PRKCI ITGA3 EGFR RAMP3 LRP1 SPTBN1 AGR2 PGRMC1 KIF5B ITGB1

Further genes annotated to more specific terms (4):
ACSL3, ATP2C1, CNST, RACK1
